N-sulfoglucosamine sulfohydrolase activity
Danio rerio, Gene Ontology annotations

Catalysis of the reaction: N-sulfo-D-glucosamine + H2O = D-glucosamine + sulfate.

Identifier: GO:0016250
Synonyms: N-sulphoglucosamine sulphohydrolase activity
Parent terms: is a hydrolase activity, acting on sulfur-nitrogen bonds
Aspect: molecular function
Evidence codes: IBA biological aspect of ancestor; IEA electronic annotation; IMP mutant phenotype

Genes annotated directly (1):
- sgsh (N-sulfoglucosamine sulfohydrolase (sulfamidase)): enables, IMP (part of heparan sulfate proteoglycan catabolic process) PMID:34073041; IEA; IBA
